Organism: Candidozyma auris
Source: Gene Ontology annotations
Aspect: biological process
Evidence codes: IEA electronic annotation

Genes annotated directly (3):
- B9J08_000431: acts upstream of or within, IEA
- B9J08_002223: acts upstream of or within, IEA
- B9J08_004581: acts upstream of or within, IEA

GO term: vacuole fusion, non-autophagic
The fusion of two vacuole membranes to form a single vacuole.
Identifier: GO:0042144
Synonyms: homotypic vacuole fusion; homotypic vacuole fusion (non-autophagic); homotypic vacuole fusion, non-autophagic; vacuole fusion (non-autophagic)
Parent terms: is a vacuole fusion
